geleophysic dysplasia
Homo sapiens, Rat Genome Database disease ontology annotations

A bone development disease characterized by short-limb dwarfism, brachydactyly, cardiac valvular disease, characteristic facial appearance, skin thickening, and laryngotracheal stenosis.

Identifier: DOID:0111724
Synonyms: geleophysic dysplasias; GPHYSD
Parent terms: is a acromicric dysplasia; is a Facies; is a Cardiomegaly; is a Growth Disorders; is a Craniofacial Abnormalities
Child terms with annotated genes: geleophysic dysplasia 1 (1); geleophysic dysplasia 2 (1); geleophysic dysplasia 3 (1)
Evidence codes: IAGP association of genotype and phenotype

Genes annotated directly (1):
- FBN1 (fibrillin 1): IAGP from ClinVar; IAGP from ClinVar PMID:10189222; IAGP from ClinVar PMID:10533071; 11 more

Further genes annotated to more specific terms (2):
- LTBP3 (latent transforming growth factor beta binding protein 3)
- ADAMTSL2 (ADAMTS like 2)
